Organism: Homo sapiens
Source: miEAA, NPInter mature

microRNAs (31):
- hsa-miR-4271
- hsa-miR-101-3p
- hsa-miR-939-5p
- hsa-miR-106b-3p
- hsa-miR-545-3p
- hsa-miR-1207-3p
- hsa-miR-30c-1-3p
- hsa-miR-4283
- hsa-miR-3158-3p
- hsa-miR-34b-3p
- hsa-miR-3120-3p
- hsa-miR-607
- hsa-miR-4302
- hsa-miR-30a-3p
- hsa-miR-27a-3p
- hsa-miR-3681-3p
- hsa-miR-216a-3p
- hsa-miR-92a-2-5p
- hsa-miR-27b-3p
- hsa-miR-30d-3p
- hsa-miR-4279
- hsa-miR-940
- hsa-miR-551b-3p
- hsa-miR-30e-3p
- hsa-miR-128-3p
- hsa-miR-561-3p
- hsa-miR-449c-3p
- hsa-miR-625-3p
- hsa-miR-24-2-5p
- hsa-miR-1827
- hsa-miR-30b-3p

microRNA set: MIER2
